Gene set: cellular response to fluid shear stress
Species: Homo sapiens
Database: Harmonizome dataset GO Biological Process Annotations 2015
Description: Any process that results in a change in state or activity of a cell (in terms of movement, secretion, enzyme production, gene expression, etc.) as a result of a fluid shear stress stimulus. Fluid shear stress is the force acting on an object in a system where the fluid is moving across a solid surface. (Gene Ontology, GO_0071498)
Link: http://amigo.geneontology.org/amigo/term/GO:0071498
Set type: biological process

Genes (13):
- ASS1 (argininosuccinate synthase 1)
- CA2 (carbonic anhydrase 2)
- HAS2 (hyaluronan synthase 2)
- HDAC3 (histone deacetylase 3)
- KLF2 (KLF transcription factor 2)
- KLF4 (KLF transcription factor 4)
- MAP2K5 (mitogen-activated protein kinase kinase 5)
- MAPK7 (mitogen-activated protein kinase 7)
- MEF2C (myocyte enhancer factor 2C)
- MTSS1 (MTSS I-BAR domain containing 1)
- NFE2L2 (NFE2 like bZIP transcription factor 2)
- PKD2 (polycystin 2, transient receptor potential cation channel)
- SREBF2 (sterol regulatory element binding transcription factor 2)
